Organism: Mus musculus
Source: MSigDB 2026.2.Mm, GO molecular function

Members (44):
Ash1l, Ash2l, Carm1, Dot1l, Ehmt1, Ehmt2, Ezh1, Ezh2, Jarid2, Kdm6b, Kmt2a, Kmt2b, Kmt2c, Kmt2d, Kmt2e, Mecom, Mettl23, Nsd1, Nsd2, Nsd3, Prdm16, Prdm2, Prdm8, Prdm9, Prmt2,
Prmt6, Setbp1, Setd1a, Setd1b, Setd2, Setd3, Setd4, Setd5, Setd7, Setdb1, Setdb2, Setmar, Smyd1, Smyd2, Smyd3, Smyd5, Suv39h1, Suv39h2, Wdr5

Set: GOMF_HISTONE_H3_METHYLTRANSFERASE_ACTIVITY
histone H3 methyltransferase activity
Exact source: GO:0140938
